Organism: Macaca mulatta
Source: Gene Ontology annotations
Aspect: molecular function
Evidence codes: IBA biological aspect of ancestor; IEA electronic annotation

Genes annotated directly (1):
- APIP (APAF1 interacting protein): enables, IEA; IBA

GO term: methylthioribulose 1-phosphate dehydratase activity
Catalysis of the reaction: S-methyl-5-thio-D-ribulose 1-phosphate = 5-(methylthio)-2,3-dioxopentyl phosphate + H2O.
Identifier: GO:0046570
Synonyms: 5-methylthioribulose-1-phosphate 4-dehydratase activity; methylthioribulose-1-phosphate dehydratase activity; S-methyl-5-thio-D-ribulose-1-phosphate hydro-lyase activity; S-methyl-5-thio-D-ribulose-1-phosphate hydro-lyase[5-(methylthio)-2,3-dioxopentyl-phosphate-forming]
Parent terms: is a hydro-lyase activity
